microRNA set: positive regulation by host of viral transcription (GO:0043923)
Species: Mus musculus
Database: miEAA, GO Annotations indirect mature

microRNAs (56):
mmu-miR-1195, mmu-miR-1199-5p, mmu-miR-122-5p, mmu-miR-124-3p, mmu-miR-125b-5p, mmu-miR-132-3p, mmu-miR-136-5p, mmu-miR-138-5p, mmu-miR-16-5p, mmu-miR-17-5p, mmu-miR-181a-5p, mmu-miR-181b-5p, mmu-miR-181c-5p, mmu-miR-181d-5p, mmu-miR-186-5p, mmu-miR-19b-3p, mmu-miR-1a-3p, mmu-miR-200b-3p, mmu-miR-200c-3p, mmu-miR-206-3p, mmu-miR-20a-5p, mmu-miR-22-3p, mmu-miR-24-3p, mmu-miR-26a-5p, mmu-miR-26b-5p,
mmu-miR-298-5p, mmu-miR-301b-3p, mmu-miR-3075-5p, mmu-miR-3089-5p, mmu-miR-324-3p, mmu-miR-329-3p, mmu-miR-340-5p, mmu-miR-344-3p, mmu-miR-344c-3p, mmu-miR-344d-3p, mmu-miR-344e-3p, mmu-miR-3473c, mmu-miR-34b-5p, mmu-miR-362-3p, mmu-miR-377-3p, mmu-miR-410-3p, mmu-miR-449a-5p, mmu-miR-451a, mmu-miR-466f-3p, mmu-miR-466i-3p, mmu-miR-539-5p, mmu-miR-543-3p, mmu-miR-590-3p, mmu-miR-665-3p, mmu-miR-694,
mmu-miR-706, mmu-miR-709, mmu-miR-758-3p, mmu-miR-7a-5p, mmu-miR-804, mmu-miR-883a-5p
